Optic neuritis/neuropathy
Homo sapiens, Enrichr library PheWeb 2019

Set type: genes mapped to variants associated with a trait
Resource: http://pheweb.sph.umich.edu/

Genes (18):
ECRG4, EPHA4, GFRA2, GLI3, IFT43, ITPR1, MYOC, NELL1, ONECUT1, PAX3, PPM1B, REG1A, REG1B, SUCO, SUGP1, SVIL, TENM4, TNFSF18
